# imipramine BOSS

Organism: Homo sapiens
Source: Enrichr library DSigDB
Set type: genes related to a drug: targets, kinase assay hits, perturbation signatures and literature links
Resource: http://tanlab.ucdenver.edu/DSigDB/DSigDBv1.0/

Genes (30):
- MAOB (monoamine oxidase B)
- NR3C1 (nuclear receptor subfamily 3 group C member 1)
- SLC25A20 (solute carrier family 25 member 20)
- TDP1 (tyrosyl-DNA phosphodiesterase 1)
- HTT (huntingtin)
- CYP2C8 (cytochrome P450 family 2 subfamily C member 8)
- CYP2C19 (cytochrome P450 family 2 subfamily C member 19)
- POMC (proopiomelanocortin)
- HTR4 (5-hydroxytryptamine receptor 4)
- BBS9 (Bardet-Biedl syndrome 9)
- TSPAN1 (tetraspanin 1)
- SLC6A3 (solute carrier family 6 member 3)
- TNF (tumor necrosis factor)
- ACIN1 (apoptotic chromatin condensation inducer 1)
- CDT1 (chromatin licensing and DNA replication factor 1)
- CYP3A4 (cytochrome P450 family 3 subfamily A member 4)
- BDNF-AS (BDNF antisense RNA)
- EHMT2 (euchromatic histone lysine methyltransferase 2)
- CYP2C9 (cytochrome P450 family 2 subfamily C member 9)
- DCX (doublecortin)
- IRF6 (interferon regulatory factor 6)
- SLC22A3 (solute carrier family 22 member 3)
- DRD1 (dopamine receptor D1)
- MAPK3 (mitogen-activated protein kinase 3)
- DDR2 (discoidin domain receptor tyrosine kinase 2)
- MAOA (monoamine oxidase A)
- GYPE (glycophorin E (MNS blood group))
- SMPD1 (sphingomyelin phosphodiesterase 1)
- CYP1A2 (cytochrome P450 family 1 subfamily A member 2)
- CYP2D6 (cytochrome P450 family 2 subfamily D member 6 (gene/pseudogene))
